# AXL human kinase ARCHS4 coexpression

Organism: Homo sapiens
Source: Enrichr library ARCHS4 Kinases Coexp
Set type: genes whose expression correlates most with the named gene across public RNA-seq samples
Resource: http://amp.pharm.mssm.edu/archs4

Genes (299):
AC007919.19, AC009237.11, AC013439.4, AC021106.1, AC069213.4, AC093616.4, ACTBL2, ADAM9, ADAMTS6, ANKRD1, ANKRD40, ANLN, ANXA1, ANXA2, ANXA5, ARF6, ARHGEF28, ARID5B, ARMC9, ARSJ, ASAP2, ASS1P12, ATL3, BAG4, BANF1P1,
BCAT1, BCL10, BDKRB1, BDNF, BICC1, BIRC5, BLID, BLOC1S3, BLZF2P, BNC2, BZW1, C1GALT1C1, C1GALT1C1L, C1orf198, C6orf62, CACUL1, CALD1, CALM2, CALU, CAMK2D, CAPZA1, CAV1, CCBE1, CCDC80, CD109,
CD44, CD59, CDC42BPA, CDC42EP3, CDH11, CDH13, CDH19, CDK15, CDKN3, CFL2, CLMP, CMKLR2, CNOT9, COLGALT1, COPB1, COPS8, CRIM1, CSAG2, CSNK1A1, CSNK1G3, CSNK2A2, CTC-527H23.1, CTTN, DCBLD2, DDAH1,
DDR2, DEPDC7, DIAPH3, DKK1, DLC1, DNAJB4, DNAJC16, DNAJC3, DOCK5, DSEL, DSTN, DUXAP8, ECI2, EDA2R, EDIL3, EEF1AKMT3, EIF2S1, EIF3I, EIF5A2, EIF6, ENAH, EPS8, ERBIN, ERGIC2, EVA1A,
EVI5, FAM114A1, FAM180A, FGF5, FGF7, FHL2, FKBP14, FKBP9, FMN2, FN1, FOXC2, FRMD6, GAGE1, GAGE12F, GAGE12G, GAGE12J, GAGE2A, GALNT1, GDNF, GLIPR1, GLT8D2, GNG12, GOLT1B, GPRC5A, GPX8,
GXYLT2, HERC4, HIF1A, HOXC11, HRH1, HSPE1-MOB4, IAH1, IFNWP19, IGHVII-44-2, IL24, ITGB1, ITGBL1, ITPRIPL2, KCTD9, KDELR3, KIF23, KRT17P5, KRT17P7, KRT18P12, LAMP2, LCLAT1, LDHA, LGALS1, LIMA1, LMO7,
LMO7DN, LOXL3, LSM12, MAGOH3P, MAPK1IP1L, MARCKS, MCFD2, MIER1, MLLT3, MOB1A, MORF4L2, MT1E, MT1L, MT2A, MTAP, MYF5, MYL12B, MYLK, MYOF, NAV3, NCEH1, NEK7, NF2, NGF, NIPAL3,
NQO1, NT5E, NUDT19, OCLM, OPN1SW, OR7A19P, OSTC, PARVA, PDCD1LG2, PDE1C, PDGFC, PEAR1, PGM3, PHACTR2, PLEKHA3, PMP22, POSTN, PPFIBP1, PPIC, PPP1CB, PPP1R12A, PRELID3B, PRKCA, PRPS2, PRSS23,
PSG10P, PSG5, PSMB4, PTPN14, PTPRQ, PTX3, PXDC1, RAB21, RAET1K, RAI14, RAP2B, RAPH1, RBMS3, RCAN1, REEP3, REXO2, RNF217, RP1-179N16.3, RP1-39G22.4, RP11-1070A24.1, RP11-109N23.5, RP11-113D6.10, RP11-123C21.2, RP11-15J10.9, RP11-19G24.2,
RP11-203I2.2, RP11-301G23.1, RP11-474D14.2, RP11-49C9.2, RP11-611O2.3, RP11-745A24.1, RP11-807C20.2, RP3-509L4.3, RPL17P17, RPL9P16, RPLP1P13, RRP15, RWDD2B, S100A16, SAR1A, SEC22B, SEC31A, SEMA3A, SEPTIN10, SERPINB2, SGCB, SH3TC2, SLC20A1, SLC30A7, SLC38A2,
SLFN12, SMS, SMURF2, SNAPC1, SNRPCP4, SNTB2, SNX24, SNX7, SPMAP2L, SPMIP11, SRGAP2C, SRPRB, SRPX2, SSR1, SSR3, STAM2, STARD13, STEAP1B, STT3A, SUSD5, TBL1XR1, TBX15, TDRD12, THBS1, TIMM17A,
TIMP3, TMEM200A, TMEM263, TMEM33, TNFRSF11B, TOR1AIP2, TRIM59, TSC22D2, TUBB6, TULP3, TWIST1, TWSG1, TXLNA, UAP1, UBASH3B, UGCG, UGDH, ULBP1, ULBP2, VEGFC, WNT5A, WSB2, YWHAZ, ZNF415P1
